GO term: actin body
Species: Candida dubliniensis CD36
Database: Gene Ontology annotations
Description: An amorphous cytoskeletal structure consisting of aggregated actin filaments and associated proteins (including fibrin and capping protein) in which there is little or no actin filament turnover. In yeast (S. pombe and S. cerevisiae) these are found only in quiescent cells and are thought to serve as a reserve store of actin.
Identifier: GO:0099079
Parent terms: is a cellular anatomical structure; part of actin cytoskeleton
Aspect: cellular component
Evidence codes: IEA electronic annotation

Genes annotated directly (3):
- ABP1 (Abp1p): located in, IEA
- CD36_41840 (F-actin-capping protein subunit beta): located in, IEA
- SAC6 (fimbrin): located in, IEA
